hsa-miR-331-3p
Homo sapiens, Harmonizome dataset MiRTarBase microRNA Targets

Link: http://mirtarbase.mbc.nctu.edu.tw/php/detail.php?mirtid=MIRT006364
Set type: microRNA
Association: target gene-microRNA associations from low-throughput or high-throughput microRNA targeting studies
Measurement: association by data aggregation

Genes (337):
GATAD2B, FLII, DDX21, SLC9A1, XRCC5, HOXC4, FASTK, MAP4, PCBD1, RRP7A, CDHR3, WASH3P, ZNF512, LARS1, E2F2, ATF3, AKIRIN1, CDIPT, ASXL1, CUEDC2, ZNG1A, PKIG, UBA1, DMAP1, FBXL5,
CTNND1, IL4R, MYH9, RPS27, AP2A2, SRRM2, ANKRD13D, DYNC2H1, PPIL1, SMG5, TRAP1, ICMT, DYNC2I1, PITPNA, RNF7, FUS, TRMT61B, TSFM, BOK, RNMT, MPC1, TIA1, SLC25A4, TM9SF3, PLXNB2,
PIGS, AURKAIP1, SFPQ, ADCY9, TJAP1, PLEKHG4, CTNNB1, PLEKHF1, MECR, MYBBP1A, SCD, GPI, SMPD4, GAPDH, EPB41L2, MTPN, EXOC7, COTL1, ZNF629, PROSER3, FAM168B, SLC25A14, BRPF1, RPL29, ZNF714,
MIER3, SMO, NRBF2, FLNA, QKI, SIRT1, EIF4A3, SEC31A, PPARD, CFAP43, SYNM, MARK3, NLRX1, RPS3, RNASEH1, NEURL1, PHLPP1, RTRAF, IGF2BP2, POLDIP3, FANCD2, NCS1, MED22, ZNF286A, WNK1,
TFCP2, TMF1, TSG101, NRSN2, FASN, H4C15, TUBB4B, NOP2, FBXO44, SPTBN1, VARS1, GGT7, NDST1, GNB2, DCLRE1B, COCH, RPS2, RPL34, CEP44, PHGDH, PSME1, ADCY1, SH3BP2, SLC50A1, BAG6,
PSMD7, GSS, ATP8B2, GSE1, RRP1B, TOMM20, COASY, MTRFR, EN2, ZER1, PDXP, VPS37B, RASL10B, DDX17, CYTH4, PSMD2, PSMD1, NCAPD2, CDKN2D, ACTG1, NRP2, GATD3, RPL36A, PSMC4, AKAP10,
AMBRA1, VCPKMT, ATP5PF, RRBP1, TCFL5, ATRX, SYK, SMG6, FLT4, BCL9L, RPS9, GOLGA8A, MRPS26, SNRNP70, SRF, NUP214, SLC39A8, DEPDC5, PI4KB, PHF23, NXT1, POLR3H, ARID1A, PIK3R3, EXOC6B,
CEP112, PDPK1, POLR2M, H1-4, LRRC10B, KCTD20, PTP4A2, LDHA, GEMIN4, IRS4, EIF4A2, LRRC59, DDX6, SREBF2, APBB1, CLEC16A, SS18, CARF, SSR4, KLC2, HPS1, TMEM64, PSMD6, STK35, ILF2,
TNFRSF10B, EFNB2, ATP5F1B, VMA21, TMEM254, PRKACA, COPS3, USP21, ARAF, NAGA, SELENON, MECP2, GNPAT, RPS14, YME1L1, DEPDC1, RNF145, ZNF483, ZNF608, RANGAP1, HNRNPUL2, ZNF598, MARCKSL1, RPL7A, HSPD1,
DDX56, C10orf88, UBQLN1, PHLDB3, SPTAN1, KAT2A, CTC1, PINX1, SEC16A, VPS11, GTPBP1, PSME3, HNRNPH1, CEMIP2, ENTPD1, P3H3, PITX1, TUT1, GRSF1, ARL8A, EARS2, SCML2, LETM1, STX16, HMGA1,
H2AC7, UBR5, TCP1, VAPB, TAOK2, EIF4G2, CDCA4, ZNF503, ZNF607, TPI1, CAMK2G, COA8, RARS1, RNF40, DEF8, PLA2G4F, RPS12, TNPO2, PLCH2, SH3PXD2A, TKT, ARHGEF1, POFUT4, HAX1, TRIM65,
SLC1A5, RHOV, GTF3C4, UBE2Q2, DHX8, EPHA7, HNRNPM, ZC3H4, TMEM120B, LRP3, MKI67, ZBTB4, SUV39H1, SPTB, ERBB2, ABLIM1, SCAF4, SF3B2, PTPN13, MPLKIP, ABI2, RPLP0, NCLN, DLX2, RDX,
AARS1, PTPRT, E2F1, PGAM1, CAD, MNT, IGFBP5, ARSD, YY1, ZNF721, POLR2L, DGKZ, NIPAL1, CAPN15, IARS1, ARFGEF3, HSPA1B, DOHH, SPEN, ZDHHC5, GNPNAT1, UTRN, PRRC2B, PRRC2A, FHIT,
NARS1, EIF2S3, ZNF512B, YTHDF1, ANKRD52, COX7C, ACTR1A, GNAS, PMAIP1, IRGQ, SALL2, LAMTOR4
